glycine transport
Aspergillus nidulans FGSC A4, Gene Ontology annotations

The directed movement of glycine, aminoethanoic acid, into, out of or within a cell, or between cells, by means of some agent such as a transporter or pore.

Identifier: GO:0015816
Parent terms: is a neutral amino acid transport; is a carboxylic acid transport; is a nitrogen compound transport
Child terms with annotated genes: glycine import into mitochondrion (1)
Aspect: biological process
Evidence codes: IEA electronic annotation

Genes annotated directly (1):
- ANIA_04250 (putative mitochondrial carrier protein (Ymc1)): involved in, IEA

Further genes annotated to more specific terms (1):
AN3663
